Organism: Homo sapiens
Source: Harmonizome dataset PFOCR Pathway Figure Associations 2023
Set type: pathway

Genes (14):
BDNF EPO FOXO1 GRB2 GSK3B IRS1 IRS2 IRS4 JAK2 PDK1 PDK2 SOCS3 STAT2 STAT3

Gene set: PMC2634657__F2
Leptin Neuroprotection in the Central Nervous System: Mechanisms and Therapeutic Potentials (Pathway Figure Optical Character Recognition, )
Study: PMC2634657
Link: https://pfocr.wikipathways.org/figures/PMC2634657__F2.html
